mmu-miR-375-3p
Mus musculus, RegNetwork

Targets (166):
Grem2, Sema6d, Hs3st3b1, Pou4f1, Lama1, Ccdc38, Ret, Oprd1, Cntln, Itga3, Yap1, Itpr2, Zfhx4, Timm8a1, Pip4k2a, Ankmy2, Fbxo25, Usp1, Erc1, Pax6, Bmpr1b, Nr6a1, C1qbp, Cbx3, Rgs16,
Hace1, Serbp1, Bnip2, Pbrm1, Ccdc73, Fuz, Elavl2, Rbpj, Grik5, Cnih4, Cdh10, Qki, Ybx1, Odz2, Proser1, Aifm1, Ube3a, Zfpm2, Lrp1, Cdc25b, Irf2, Rbm47, Ust, Npas3, Elavl4,
Shox2, Smndc1, Vamp5, Ppargc1b, Exoc3l2, Ptges3, Epha4, Gata6, Xkr6, Spag9, Lamc2, Osbpl9, Inhca, Lhx5, Lrp8, Mxi1, Ptk7, Pias1, Adam9, Adipor2, Pacsin1, Csnk2a2, Prkd1, Tsc1, Tsc22d2,
Gigyf1, Mbnl1, Fgf13, Hnf1b, Tead1, Ebf2, Ryr2, Tmem65, Wbp1l, Trps1, Jak2, Ints6, Kpna4, Atp6v0c, Vps37d, Scn8a, Lrrtm3, Xpr1, Klf4, Tmem167, Scn11a, Nus1, Ppp2r2a, Tgm1, Lrp5,
Ccdc117, Ubqln2, Map3k5, Gap43, Chsy1, Eid2, Jph4, Rsph3a, Ppargc1a, Rbm45, Ehmt1, Ffar3, Myo5b, Sp1, Rnase6, Dlg3, Mtss1, Isl2, Rlf, Atxn7, AI836003, Rbm24, Ntrk2, Rb1cc1, Arl4c,
Mtpn, Bptf, Slc4a4, Sox6, Jade2, Tshb, Or1e36-ps1, Samtor, Myo9a, Nemp1, Med13, Dip2c, Sox21, Slc16a2, Pcdh12, Kcnab3, Pdpk1, Sfxn1, Rsph3b, Fgf14, Arhgef12, Shb, Bloc1s1, Ahr, Grik2,
Tagln2, Mc1r, Coro2a, Yae1d1, Rasd1, Ormdl2, Col1a1, Prmt2, Pak5, 4930507D05Rik, Hlcs, Insm1, Sec24a, Ebf3, Ubp1, Cdk7
